Organism: Drosophila melanogaster
Source: Gene Ontology annotations
Aspect: biological process
Evidence codes: IBA biological aspect of ancestor

Genes annotated directly (1):
- RhoGAP92B (Rho GTPase activating protein at 92B): involved in, IBA

Further genes annotated to more specific terms (3):
- mbc (myoblast city)
- PsGEF (Protostome-specific GEF)
- Sos (Son of sevenless)

GO term: regulation of Rac protein signal transduction
Any process that modulates the frequency, rate or extent of Rac protein signal transduction.
Identifier: GO:0035020
Parent terms: is a regulation of small GTPase mediated signal transduction
Regulates: regulates Rac protein signal transduction
Child terms with annotated genes: positive regulation of Rac protein signal transduction (3)
